Organism: Homo sapiens
Source: DisGeNET, all sources
Class: Disease or Syndrome

Score 0.3 or more (1):
PLG

Score below 0.1, mostly text-mined (8):
SERPINC1 F5 LPA MTHFR SERPINE1 SERPINF1 SERPINF2 DGKE

Disease: Hypoplasminogenemia
UMLS: C0398621
